Organism: Drosophila melanogaster
Source: FlyEnrichr library GO Biological Process GeneRIF
Set type: genes linked to the term through PubMed papers that mention both

Genes (10):
- tkv (thickveins)
- Nlg4 (Neuroligin 4)
- Rap1 (Rap1 GTPase)
- fra (frazzled)
- shg (shotgun)
- cno (canoe)
- Nrx-1 (Neurexin 1)
- cindr (CIN85 and CD2AP related)
- mir-9a (mir-9a stem loop)
- Rab11 (Rab11)

Gene list: regulation of cell adhesion (GO:0030155)
